microRNA set: Highly expressed in Fibroblast endometrial stroma
Species: Mus musculus
Database: miEAA, Cellular miRNAome Highly expressed mature

microRNAs (10):
- mmu-let-7c-5p
- mmu-let-7f-5p
- mmu-miR-10b-5p
- mmu-miR-143-3p
- mmu-miR-181a-5p
- mmu-miR-21a-5p
- mmu-miR-22-3p
- mmu-miR-26a-5p
- mmu-miR-27a-3p
- mmu-miR-30a-5p
